Organism: Homo sapiens
Source: Harmonizome dataset InterPro Predicted Protein Domain Annotations
Set type: protein domain
Association: protein-protein domain associations by sequence similarity to domain signatures
Measurement: association by computational motif search

Genes (7):
- STAT3 (signal transducer and activator of transcription 3)
- STAT4 (signal transducer and activator of transcription 4)
- STAT5A (signal transducer and activator of transcription 5A)
- STAT5B (signal transducer and activator of transcription 5B)
- STAT6 (signal transducer and activator of transcription 6)
- STAT1 (signal transducer and activator of transcription 1)
- STAT2 (signal transducer and activator of transcription 2)

Set: STAT transcription factor, all-alpha
Link: https://www.ebi.ac.uk/interpro/entry/IPR013800
